# formin-nucleated actin cable organization

Organism: Schizosaccharomyces pombe
Source: Gene Ontology annotations
Aspect: biological process
Evidence codes: IDA direct assay; IEA electronic annotation

A process that results in the assembly, arrangement of constituent parts, or disassembly of a formin-nucleated actin cable.

Genes annotated directly (1):
- fim1 (fimbrin): involved in, IDA PMID:21642440; IEA

Further genes annotated to more specific terms (2):
myo51, myo52

Identifier: GO:0110009
Parent terms: is a actin filament bundle organization
Child terms with annotated genes: formin-nucleated actin cable assembly (2)
